Set: transcription regulatory region DNA binding (GO:0044212)
Species: Caenorhabditis elegans
Database: WormEnrichr library Coexpression Predicted GO Molecular Function 2018
Set type: genes predicted for the term from their co-expression with genes already linked to it

Genes (142):
rho-1, hbl-1, unc-86, mig-15, epc-1, sea-2, sup-12, nhr-25, F10E7.9, efn-2, cbp-1, cwn-2, jmjd-3.1, rgs-1, sam-10, puf-9, syd-2, dep-1, nab-1, daf-19, epg-7, alg-1, sor-1, grdn-1, let-19,
mec-8, egl-46, sup-26, kpc-1, chd-3, cst-1, lit-1, cdc-25.2, dlg-1, unc-73, sox-2, lgl-1, ldb-1, gap-2, cfi-1, cwn-1, F47G4.4, pkn-1, asd-2, rga-9, dct-1, cfz-2, plr-1, pha-4, ags-3,
efn-4, ttx-1, madd-2, snx-27, scpl-3, ptrn-1, mig-10, alg-2, unc-51, sop-2, pqn-80, nsy-1, syd-9, zfp-1, lrk-1, dsh-1, pag-3, mel-11, elt-6, pmk-3, egl-27, syg-2, rrc-1, nsy-4, slo-1,
marc-4, cpd-2, unc-120, klc-2, lin-17, unc-30, aat-3, inx-3, rgl-1, rpm-1, dpy-27, pbrm-1, B0198.3, let-60, lin-10, ceh-27, jnk-1, gldi-4, egl-30, rabr-1, lin-39, hst-3.2, twf-2, eya-1, sfrp-1,
cam-1, let-526, ceh-20, set-16, mapk-15, pros-1, daf-3, Y67D8C.9, atf-6, unc-2, aex-3, sma-9, alr-1, unc-53, ttyh-1, ceh-30, osg-1, myrf-2, ptp-3, stn-1, hmp-1, F14B4.1, unc-5, pat-9, pmk-2,
C17H11.6, unc-3, let-418, magi-1, wnk-1, cmk-1, saeg-2, unc-115, ebax-1, rab-28, syd-1, vab-15, ksr-1, rga-2, mls-2, klp-20, exc-9
